siRNA-mediated post-transcriptional gene silencing
Arabidopsis thaliana, Gene Ontology annotations

A post-transcriptional gene silencing pathway in which small interfering RNAs (siRNAs) elicit silencing of specific target genes. siRNAs are 21-23 nucleotide RNA duplexes that are fully complementary to their target mRNA. siRNAs can be exported and act in other cells, including in germline cells. Once incorporated into a RNA-induced silencing complex (RISC), siRNAs can downregulate gene expression by either of two posttranscriptional mechanisms: endonucleolytic cleavage of the mRNA or mRNA translational repression. siRNAs are present in lower animals and plants, but not found in mammals; whereas miRNAs are present in all the animals and in plants.

Identifier: GO:0140766
Synonyms: gene silencing by siRNA; post-transcriptional gene silencing by siRNA; posttranscriptional gene silencing by siRNA; siRNA-mediated PTGS
Parent terms: is a regulatory ncRNA-mediated post-transcriptional gene silencing
Child terms with annotated genes: siRNA-mediated gene silencing by inhibition of translation (3); siRNA-mediated gene silencing by mRNA destabilization (2)
Aspect: biological process
Evidence codes: IDA direct assay

Genes annotated directly (1):
- RTL1: involved in, IDA PMID:42023652

Further genes annotated to more specific terms (5):
- AGO1 (Stabilizer of iron transporter SufD / Polynucleotidyl transferase)
- DCL2 (dicer-like 2)
- NRPD1A (nuclear RNA polymerase D1A)
- RDR2 (RNA-dependent RNA polymerase 2)
- RDR6 (RNA-dependent RNA polymerase 6)
